Disease: congenital bile acid synthesis defect 5
Species: Rattus norvegicus
Database: Alliance of Genome Resources disease annotations
Description: A congenital bile acid synthesis defect characterized by hepatomegaly, liver fibrosis and failure, splenomegaly, and elevated plasma levels of bile acid intermediates that has material basis in homozygous mutation in the ABCD3 gene on chromosome 1p21.
Identifier: DOID:0111066
Synonyms: ABCD3-RELATED CONDITION; CBAS5
Parent terms: is a congenital bile acid synthesis defect
Evidence codes: IEA electronic annotation

Associated genes (1):
- Abcd3 (ATP binding cassette subfamily D member 3): implicated via orthology, IEA based on ABCD3 (Hsa), Abcd3 (Mmu)
